iModulon: SigG – Sporulation 4 iModulon
Species: Bacillus subtilis 168
Database: iModulonDB, dataset nicolas
Regulator: SigG
Function: Calcium and nutrient delivery to the spore, endospore cortex maturation, lipoproteins, forespore-specific metabolic proteins, many unknown sporulation proteins, stress resistance, proteins required for germination
Category: Sporulation
Overlap with the known regulon: precision 62%, recall 52%
Method: independent component analysis of an RNA expression compendium
Expression variance explained: 5.79%

Member genes:
- S29 (new_52649_52719): 5'UTR of veg
- sspF (BSU_00450): small acid-soluble spore protein (minor) [Function unknown]
- ybaK (BSU_01520): sporulation protein [Function unknown]
- gerD (BSU_01550): lipoprotein [Function unknown]
- csgA (BSU_02070): unknown [Function unknown]
- ybxH (BSU_02080): sporulation protein [Function unknown]
- S109 (new_335729_336091_c): 3'UTR of ycgH
- ycgH (BSU_03110): unknown [Amino acid transport and metabolism]
- ycgI (BSU_03120): unknown [Function unknown]
- yckD (BSU_03400): unknown [Function unknown]
- gerKD (BSU_03690): negative effector of the [[protein|EDB2F4C132211F01654F2A2ED3D220EC15CE6F22]]-[[protein|D1AFCB1BE693AB6B8461B7764B6641E6EB1404FA]]-[[protein|D5D4E1E182F972BEF6BB432A7FF25EF45F1F0D95]] germinant receptor
- gerKA (BSU_03700): nutrient receptor [Amino acid transport and metabolism]
- gerKC (BSU_03710): nutrient receptor [Function unknown]
- glcU (BSU_03920): unknown [Intracellular trafficking and secretion]
- gdh (BSU_03930): glucose 1-dehydrogenase (NAD) [Lipid transport and metabolism]
- S139 (new_469286_469367): 5'UTR of ydaB
- S144 (new_490527_490638_c): independent transcript
- S193 (new_599509_599874_c): 3'UTR of ydzR
- ydzR (BSU_05529): unknown
- S194 (new_600145_600228_c): intergenic region
- ydfR (BSU_05530): unknown [Function unknown]
- yezF (BSU_06559): unknown
- S233 (new_713536_713956_c): 5'UTR of yezF
- yetO (BSU_07250): NADPH-cytochrome P450 reductase [Energy production and conversion]
- yflN (BSU_07620): unknown [Function unknown]
- yfkS (BSU_07770): D protein for the [[protein|7CE0CAF27B1C0F507E783B8B80622270B00634FD]]-[[protein|B7EEC1910715507596734540D24B3C93B4B7065F]]-[[protein|7A62875A659B9F0967C392F38895D9E15A29D559]] germinant receptor
- yfkR (BSU_07780): part of the [[protein|7CE0CAF27B1C0F507E783B8B80622270B00634FD]]-[[protein|B7EEC1910715507596734540D24B3C93B4B7065F]]-[[protein|7A62875A659B9F0967C392F38895D9E15A29D559]] germinant receptor
- yfkQ (BSU_07790): part of the [[protein|7CE0CAF27B1C0F507E783B8B80622270B00634FD]]-[[protein|B7EEC1910715507596734540D24B3C93B4B7065F]]-[[protein|7A62875A659B9F0967C392F38895D9E15A29D559]] germinant receptor
- S275 (new_863681_863837): independent transcript
- yfkD (BSU_07930): unknown [Function unknown]
- pdaA (BSU_07980): N-acetylmuramic acid deacetylase [Carbohydrate transport and metabolism]
- sspH (BSU_08110): small acid-soluble spore protein (minor) [Function unknown]
- S289 (new_926651_926919_c): independent transcript
- sspK (BSU_08550): small acid-soluble spore protein (minor) SASP [Function unknown]
- yfhS (BSU_08640): unknown [Function unknown]
- yhbJ (BSU_09000): unknown [Defense mechanisms]
- yhcA (BSU_09010): c-di-AMP exporter
- yhcM (BSU_09140): unknown [Function unknown]
- yhcN (BSU_09150): unknown [Function unknown]
- yhcQ (BSU_09180): unknown [Cell wall/membrane/envelope biogenesis]
- yhcV (BSU_09230): unknown [Function unknown]
- yhdB (BSU_09350): unknown [Function unknown]
- yhdC (BSU_09360): unknown [Function unknown]
- S325 (new_1011751_1013617): 3'UTR of yhdC
- S334 (new_1038543_1038616): 5'UTR of yhdX
- sspB (BSU_09750): small acid-soluble spore protein (major beta-type SASP) [Function unknown]
- S342 (new_1050235_1050345_c): 5'UTR of sspB
- yitF (BSU_10970): unknown
- yitG (BSU_10980): unknown [Amino acid transport and metabolism]
- yizC (BSU_11139): unknown [Function unknown]
- S397 (new_1190234_1190430_c): 5'UTR of yizC
- yjzC (BSU_11260): unknown [Function unknown]
- S420 (new_1249889_1250015_c): intergenic region
- cotY (BSU_11750): spore crust protein (insoluble fraction) [Function unknown]
- S466 (new_1372636_1372742): 5'UTR of hmp
- hmp (BSU_13040): flavohemoglobin [Energy production and conversion]
- ykjA (BSU_13060): unknown [Function unknown]
- ykzD (BSU_13290): unknown
- S478 (new_1401697_1401771): 5'UTR of ykoS
- ykoS (BSU_13380): unknown [Function unknown]
- ykoT (BSU_13390): unknown
- ligD (BSU_13400): DNA repair polymerase/ ligase [Replication, recombination and repair]
- ykoV (BSU_13410): DNA-end-binding protein Ku [Replication, recombination and repair]
- sspD (BSU_13470): small acid-soluble spore protein (minor alpha/beta-type SASP) [Function unknown]
- S483 (new_1417493_1417560): 5'UTR of ykzP
- ykzP (BSU_13509): unknown
- ykzE (BSU_13510): unknown [Function unknown]
- splA (BSU_13920): transcriptional regulator [Function unknown]
- splB (BSU_13930): spore photoproduct lyase [Replication, recombination and repair]
- ylaJ (BSU_14800): unknown [Function unknown]
- ylyA (BSU_15440): modulator of [[protein|5F24258282F3166B7696B9E9ABC1706E4D06C944]]-containing [SW|RNA polymerase] [Signal transduction]
- tepA (BSU_16790): [SW|germination] protease [Post-translational modification, protein turnover, and chaperones]
- ylzJ (BSU_16799): germination protein [Function unknown]
- ymfD (BSU_16825): bacillibactin exporter
- S650 (new_1907334_1907493): 5'UTR of yndD
- S656 (new_1915794_1916005_c): 3'UTR of yndM
- yndM (BSU_17830): unknown [Function unknown]
- sspP (BSU_17980): probable small acid-soluble spore protein (minor) [Function unknown]
- sspO (BSU_17990): small acid-soluble spore protein (minor)
- nrnB (BSU_18200): nano-RNase B [Function unknown]
- S678 (new_1949513_1949584_c): 5'UTR of nrnB
- yngL (BSU_18290): unknown [Function unknown]
- S692 (new_2028811_2029019): 5'UTR of yozQ
- yozQ (BSU_18600): unknown
- S693 (new_2029314_2029407): 3'UTR of yozQ
- yozT (BSU_18709): unknown
- S700 (new_2041228_2041329_c): intergenic region
- yozF (BSU_18710): unknown [Function unknown]
- S701 (new_2041828_2041927_c): intergenic region
- yoaR (BSU_18720): unknown [Defense mechanisms]
- yoyE (BSU_19639): unknown
- sspC (BSU_19950): small acid-soluble spore protein (minor alpha/beta-type SASP)
- ypzA (BSU_21950): unknown
- bpsA (BSU_22050): type III polyketide synthase [Secondary metabolite biosynthesis, transport, and catabolism]
- ypzG (BSU_22169): unknown [Function unknown]
- sspM (BSU_22290): small acid-soluble spore protein (minor SASP)
- S849 (new_2349590_2349664): independent transcript
- S865 (new_2393238_2393421): 5'UTR of ypzI
- ypzI (BSU_22869): unknown
- ypeB (BSU_22920): [SW|germination] protein [Coenzyme transport and metabolism]
- sleB (BSU_22930): spore cortex-lytic enzyme [Cell wall/membrane/envelope biogenesis]
- spoVAF (BSU_23390): unknown [Amino acid transport and metabolism]
- spoVAEA (BSU_23401): stage V sporulation germinant protein [Function unknown]
- spoVAEB (BSU_23402): spore germinant protein [Function unknown]
- spoVAD (BSU_23410): binding protein for DPA [Lipid transport and metabolism]
- spoVAC (BSU_23420): mechanosensitive channel [Function unknown]
- spoVAB (BSU_23430): unknown [Function unknown]
- spoVAA (BSU_23440): unknown [Function unknown]
- yqgO (BSU_24880): unknown
- yqgE (BSU_25010): unknown [Amino acid transport and metabolism]
- yqfX (BSU_25080): unknown [Function unknown]
- yraG (BSU_26950): unknown [Function unknown]
- yraF (BSU_26960): unknown [Cell wall/membrane/envelope biogenesis]
- adhB (BSU_26970): unknown [Amino acid transport and metabolism]
- yraE (BSU_26980): unknown [Function unknown]
- yraD (BSU_26990): unknown [Cell wall/membrane/envelope biogenesis]
- yrrI (BSU_27420): similar to coordinator of zonal elongation [Function unknown]
- yrrD (BSU_27470): forespore-specific sporulation protein [Function unknown]
- S1042 (new_2806566_2806915): independent transcript
- yrbG (BSU_27680): unknown [Function unknown]
- S1078 (new_2913380_2913589_c): 5'UTR of trxA
- sspI (BSU_28660): small acid-soluble spore protein (minor), SASP [Function unknown]
- ytzH (BSU_29910): unknown [Function unknown]
- S1147 (new_3060674_3060844): 3'UTR of ytzH
- ytzC (BSU_30470): unknown [Function unknown]
- ythA (BSU_30710): cytochrome bd2, menaquinol oxidase (7:1 protons) [Energy production and conversion]
- ythB (BSU_30720): cytochrome bd2, menaquinol oxidase (7:1 protons) [Energy production and conversion]
- yteA (BSU_30840): sporulation protein [Signal transduction]
- yuzA (BSU_31380): unknown [Function unknown]
- yugF (BSU_31420): unknown [Lipid transport and metabolism]
- S1241 (new_3302895_3303142_c): 5'UTR of yuzG
- yutC (BSU_32320): unknown [Function unknown]
- lytH (BSU_32340): peptidoglycan hydrolase [Cell wall/membrane/envelope biogenesis]
- S1260 (new_3361198_3361304_c): intergenic region
- yurZ (BSU_32720): unknown [Function unknown]
- yuzL (BSU_32849): unknown
- S1265 (new_3372716_3373742): intergenic region
- yuzM (BSU_32859): unknown [Function unknown]
- yusN (BSU_32860): unknown [Cell wall/membrane/envelope biogenesis]
- gerAA (BSU_33050): nutrient receptor
- gerAB (BSU_33060): nutrient receptor [Amino acid transport and metabolism]
- gerAC (BSU_33070): nutrient receptor [Function unknown]
- sspJ (BSU_33340): small acid-soluble spore protein (minor)
- yveA (BSU_34470): similar to aspartate/ glutamate transporter
- yvdQ (BSU_34510): putative spore coat protein [Function unknown]
- gerBA (BSU_35800): nutrient receptor
- gerBB (BSU_35810): nutrient receptor [Amino acid transport and metabolism]
- gerBC (BSU_35820): nutrient receptor
- ywsA (BSU_35980): unknown [Function unknown]
- ywjE (BSU_37190): minor cardiolipin synthetase [Lipid transport and metabolism]
- ywjD (BSU_37200): UV-damage-endonuclease [Replication, recombination and repair]
- yxeD (BSU_39590): unknown [Function unknown]
- yycE (BSU_40430): unknown [Amino acid transport and metabolism]
